# endodermal digestive tract morphogenesis

Organism: Mus musculus
Source: Gene Ontology annotations
Aspect: biological process
Evidence codes: IEP expression pattern; IMP mutant phenotype

The process in which the anatomical structures of the endodermal digestive tract are generated and organized. The endodermal digestive tract includes those portions of the digestive tract that are derived from endoderm.

Genes annotated directly (4):
- Sox17 (SRY (sex determining region Y)-box 17): involved in, IMP PMID:21305474
- Id2 (inhibitor of DNA binding 2): involved in, IEP PMID:16888283
- Pitx2 (paired-like homeodomain transcription factor 2): acts upstream of or within, IMP PMID:21550054
- Fgfr2 (fibroblast growth factor receptor 2): acts upstream of or within, IMP PMID:21550054

Identifier: GO:0061031
Parent terms: is a digestive tract morphogenesis
